NCI-H810
Homo sapiens, Harmonizome dataset Sanger Dependency Map Cancer Cell Line Proteomics

cell line derived from Non-Small Cell Lung Carcinoma Tumour (Cell Model Passports, SIDM01116)

Link: https://cellmodelpassports.sanger.ac.uk/passports/SIDM01116
Set type: cell line
Association: gene-cell line associations by differential expression of genes across cell lines
Measurement: protein expression by mass spectrometry

Higher abundance (98):
CASZ1, CHD7, JPH1, SRSF5, FKBP4, NDUFB10, ACTL6A, CPSF2, SERPINI1, UCK2, TDRD3, RBM8A, UBE2I, NIT1, SPATA16, ZNF48, INPP5F, GMDS, CACNA2D1, PHC2, SRSF6, TUBA4A, SMARCB1, PTBP2, SLC25A6,
CRKL, PPIG, PITRM1, PCBP3, ZNF638, PRPF4, ECT2, HTATSF1, FAHD1, PTCD1, DIDO1, DDX5, MTA1, DLGAP4, PCM1, TSFM, RBM25, MACF1, RHOT2, KIF18A, PHIP, PLEKHA4, DSP, SOAT1, PMM2,
PGP, TSLIG3B, RNPS1, PRCC, ADAR, GDAP1, CKB, PPP1R10, HSPA2, MBTD1, REXO4, AKAP17A, DMAP1, CD2BP2, RANGAP1, AIFM2, UCHL5, CAMKV, MAZ, NDFIP1, IGF2BP3, SFPQ, CUL4A, CAAP1, TUFM,
SMARCD1, TSPAN13, CPE, TRIQK, BKGD, RAP1GAP2, GATAD2B, ITPA, UBE2L3, INPPL1, GOLIM4, TARDBP, ACAT1, ZC3H11A, CISD1, INSM1, CDS1, HP1BP3, OPA1, DCTPP1, TCEA3, SRRT, POLR2H

Lower abundance (98):
- ADAM17 (ADAM metallopeptidase domain 17)
- AGTRAP (angiotensin II receptor associated protein)
- ALDH4A1 (aldehyde dehydrogenase 4 family member A1)
- ANXA1 (annexin A1)
- ARFGEF1 (ARF guanine nucleotide exchange factor 1)
- ARL2BP (ARF like GTPase 2 binding protein)
- ARRB1 (arrestin beta 1)
- ASH2L (ASH2 like, histone lysine methyltransferase complex subunit)
- ASTN1 (astrotactin 1)
- ATP2B4 (ATPase plasma membrane Ca2+ transporting 4)
- B2M (beta-2-microglobulin)
- BICD2 (BICD cargo adaptor 2)
- BMP2K (BMP2 inducible kinase)
- CALCOCO1 (calcium binding and coiled-coil domain 1)
- CCDC71 (coiled-coil domain containing 71)
- CD58 (CD58 molecule)
- CD59 (CD59 molecule (CD59 blood group))
- CDC42SE1 (CDC42 small effector 1)
- CHP1 (calcineurin like EF-hand protein 1)
- CLDN3 (claudin 3)
- COQ8B (coenzyme Q8B)
- CRTAP (cartilage associated protein)
- DAG1 (dystroglycan 1)
- DDX17 (DEAD-box helicase 17)
- DPP10 (dipeptidyl peptidase like 10)
- DSC3 (desmocollin 3)
- ECI2 (enoyl-CoA delta isomerase 2)
- ERLIN2 (ER lipid raft associated 2)
- EXOC8 (exocyst complex component 8)
- FNDC3B (fibronectin type III domain containing 3B)
- FUT8 (fucosyltransferase 8)
- GLRX (glutaredoxin)
- GMEB1 (glucocorticoid modulatory element binding protein 1)
- GNAI2 (G protein subunit alpha i2)
- GOLGA4 (golgin A4)
- H1-1 (H1.1 linker histone, cluster member)
- HAUS4 (HAUS augmin like complex subunit 4)
- HEBP1 (heme binding protein 1)
- HGFAC (HGF activator)
- HIGD2A (HIG1 hypoxia inducible domain family member 2A)
- HLA-A (major histocompatibility complex, class I, A)
- HMOX2 (heme oxygenase 2)
- HSP90AA4P (heat shock protein 90 alpha family class A member 4, pseudogene)
- IVD (isovaleryl-CoA dehydrogenase)
- JAGN1 (jagunal vesicle mediated transporter 1)
- KBTBD11 (kelch repeat and BTB domain containing 11)
- KRT79 (keratin 79)
- LMTK2 (lemur tail kinase 2)
- LSM1 (LSM1 homolog, mRNA degradation associated)
- LYPLAL1 (lysophospholipase like 1)
- MTRF1L (mitochondrial translation release factor 1 like)
- MYO5C (myosin VC)
- NPC2 (NPC intracellular cholesterol transporter 2)
- OR7E7P (olfactory receptor family 7 subfamily E member 7 pseudogene)
- PARVA (parvin alpha)
- PECR (peroxisomal trans-2-enoyl-CoA reductase)
- PHC3 (polyhomeotic homolog 3)
- PNMA1 (PNMA family member 1)
- POC1B (POC1 centriolar protein B)
- PRKCD (protein kinase C delta)
- PTGFRN (prostaglandin F2 receptor inhibitor)
- QKI (QKI, KH domain containing RNA binding)
- RAB5A (RAB5A, member RAS oncogene family)
- RABGEF1 (RAB guanine nucleotide exchange factor 1)
- RALB (RAS like proto-oncogene B)
- RBBP5 (RB binding protein 5, histone lysine methyltransferase complex subunit)
- RBFOX2 (RNA binding fox-1 homolog 2)
- REEP4 (receptor accessory protein 4)
- RPL36A (ribosomal protein L36a)
- RPS6KA4 (ribosomal protein S6 kinase A4)
- RRAS2 (RAS related 2)
- RYR1 (ryanodine receptor 1)
- SCAMP4 (secretory carrier membrane protein 4)
- SCD (stearoyl-CoA desaturase)
- SEL1L (SEL1L adaptor subunit of SYVN1 ubiquitin ligase)
- SLC25A35 (solute carrier family 25 member 35)
- SLC25A46 (solute carrier family 25 member 46)
- SP1 (Sp1 transcription factor)
- SRSF2 (serine and arginine rich splicing factor 2)
- STT3B (STT3 oligosaccharyltransferase complex catalytic subunit B)
- STX7 (syntaxin 7)
- SUCLG2 (succinate-CoA ligase GDP-forming subunit beta)
- TAX1BP3 (Tax1 binding protein 3)
- TBC1D5 (TBC1 domain family member 5)
- TBK1 (TANK binding kinase 1)
- TEX264 (testis expressed 264, ER-phagy receptor)
- TMEM109 (transmembrane protein 109)
- TPPP (tubulin polymerization promoting protein)
- TRADD (TNFRSF1A associated via death domain)
- TRIP4 (thyroid hormone receptor interactor 4)
- VAC14 (VAC14 component of PIKFYVE complex)
- VMP1 (vacuole membrane protein 1)
- VPS37C (VPS37C subunit of ESCRT-I)
- WDR13 (WD repeat domain 13)
- WWP2 (WW domain containing E3 ubiquitin protein ligase 2)
- YBX3 (Y-box binding protein 3)
- YIPF6 (Yip1 domain family member 6)
- ZFYVE16 (zinc finger FYVE-type containing 16)
